Organism: Mus musculus
Source: Alliance of Genome Resources curated wild-type expression
Aspect: anatomical structure

Genes expressed here (16):
- Adgra3 (adhesion G protein-coupled receptor A3): (TS23, knock-in reporter) PMID:34395423; (TS26, knock-in reporter) PMID:34395423
- Bmp4 (bone morphogenetic protein 4): (TS23, RNA in situ) PMID:23233153
- Ca13 (carbonic anhydrase 13): (TS23, RNA in situ) PMID:23233153
- Cachd1 (cache domain containing 1): (TS24, RNA in situ) PMID:34388681
- Cd44 (CD44 antigen): (TS26, immunohistochemistry) PMID:34395423; (TS23, immunohistochemistry) PMID:34395423
- Frzb (frizzled-related protein): (TS28, RNA in situ) PMID:26859490; (TS25, RNA in situ) PMID:26859490; 2 more
- Lmo3 (LIM domain only 3): (TS25, RNA in situ) PMID:16597514; (TS23, RNA in situ) PMID:16597514
- Nr2f1 (nuclear receptor subfamily 2, group F, member 1): (TS23, immunohistochemistry) PMID:15907456; (TS23, RNA in situ) PMID:15907456
- Nr2f2 (nuclear receptor subfamily 2, group F, member 2): (TS23, RNA in situ) PMID:15907456
- Prox1 (prospero homeobox 1): (TS24, immunohistochemistry) PMID:16538679
- Sfrp1 (secreted frizzled-related protein 1): (TS27, RNA in situ) PMID:26859490
- Sobp (sine oculis binding protein): (TS28, RNA in situ) PMID:18579736
- Sox10 (SRY (sex determining region Y)-box 10): (TS24, knock-in reporter) PMID:19748502
- Sox2 (SRY (sex determining region Y)-box 2): (TS23, immunohistochemistry) PMID:17604700
- Tbx2 (T-box 2): (TS26, RNA in situ) PMID:36494345; (TS26, immunohistochemistry) PMID:36494345
- Tmprss3 (transmembrane protease, serine 3): (TS28, RNA in situ) PMID:37663645

Structure: lesser epithelial ridge
Identifier: EMAPA:35492
Parent terms: part of cochlea epithelium
